Relations of Homo sapiens SRP9 in curated interaction databases, through Pathway Commons

SRP9 interacts with AAMP (BioGRID) [PMID 22863883]; AARS1 (BioGRID) [PMID 22863883]; ABCE1 (BioGRID) [PMID 25659154, 35271311]; ACE2 (BioGRID) [PMID 34709727]; ACTN2 (IntAct/BioGRID) [PMID 25910212]; ACTR2 (BioGRID) [PMID 22863883]; ADAR (BioGRID) [PMID 35271311]; ANAPC1 (BioGRID) [PMID 35271311]; ANAPC4 (BioGRID) [PMID 35271311]; ANAPC5 (BioGRID) [PMID 35271311]; ANKRD17 (BioGRID) [PMID 35271311]; ANP32B (BioGRID) [PMID 35271311]; ANP32E (BioGRID) [PMID 35271311]; ARIH1 (BioGRID) [PMID 33961781]; ASCC1 (BioGRID) [PMID 35271311]; ASCC3 (BioGRID) [PMID 35271311]; ATG16L1 (BioGRID) [PMID 30196744]; ATXN2 (BioGRID) [PMID 35271311]; AURKA (BioGRID) [PMID 23443559]; BAP1 (BioGRID) [PMID 35446349]; BLM (BioGRID) [PMID 35271311]; BMI1 (BioGRID) [PMID 24457600]; BRIX1 (BioGRID) [PMID 35271311]; BRPF3 (BioGRID) [PMID 31753913]; BTF3 (BioGRID) [PMID 33644029].
SRP9 interacts with C12orf43 (BioGRID) [PMID 35271311]; C7orf50 (BioGRID) [PMID 35271311]; CALCOCO1 (BioGRID) [PMID 35271311]; CAPNS2 (BioGRID) [PMID 33961781]; CAPZB (BioGRID) [PMID 35271311]; CASC3 (BioGRID) [PMID 35271311]; CC2D2A (IntAct/BioGRID) [PMID 26638075]; CCDC124 (BioGRID) [PMID 35271311]; CD274 (BioGRID) [PMID 32941674]; CD74 (IntAct/BioGRID) [PMID 30833792]; CDC16 (BioGRID) [PMID 35271311]; CDC42 (BioGRID) [PMID 31871319]; CDC73 (BioGRID) [PMID 35271311]; CDHR3 (IntAct) [PMID 32814053]; CDK11A (BioGRID) [PMID 35271311]; CDKL2 (IntAct/BioGRID) [PMID 32707033]; CENPQ (BioGRID) [PMID 35271311]; CEP152 (IntAct/BioGRID) [PMID 26638075]; CEP19 (IntAct/BioGRID) [PMID 26638075]; CFH (BioGRID) [PMID 34943047]; CHD8 (BioGRID) [PMID 35271311]; CIT (BioGRID) [PMID 31586073]; CLEC4D (BioGRID) [PMID 34709727]; CLSPN (BioGRID) [PMID 35271311]; CLUAP1 (BioGRID) [PMID 29615496].
SRP9 interacts with CNTRL (IntAct/BioGRID) [PMID 26638075]; COPS7A (BioGRID) [PMID 33961781]; CTNNB1 (BioGRID) [PMID 27684187]; CTR9 (BioGRID) [PMID 35271311]; CTSL (BioGRID) [PMID 34709727]; DCPS (BioGRID) [PMID 29478914]; DCTN1 (IntAct/BioGRID) [PMID 26638075]; DDA1 (BioGRID) [PMID 35271311]; DDRGK1 (BioGRID) [PMID 32807901]; DDX18 (BioGRID) [PMID 35271311]; DDX20 (BioGRID) [PMID 23221635]; DDX41 (BioGRID) [PMID 24981860]; DDX42 (BioGRID) [PMID 35271311]; DDX54 (BioGRID) [PMID 35271311]; DDX6 (BioGRID) [PMID 35271311]; DHPS (BioGRID) [PMID 22863883]; DHX29 (BioGRID) [PMID 35271311]; DHX30 (BioGRID) [PMID 35271311]; DHX57 (BioGRID) [PMID 35271311]; DHX9 (BioGRID) [PMID 35271311]; DICER1 (BioGRID) [PMID 35271311]; DIMT1 (BioGRID) [PMID 35271311]; DKC1 (BioGRID) [PMID 35271311]; DLG1 (BioGRID) [PMID 35271311]; DOT1L (BioGRID) [PMID 35850772].
SRP9 interacts with DPP4 (BioGRID) [PMID 34709727]; DPP8 (BioGRID) [PMID 22863883]; DPP9 (IntAct) [PMID 32814053]; DUX4 (IntAct/BioGRID) [PMID 26816005]; EBNA1BP2 (BioGRID) [PMID 35271311]; EDA (IntAct/BioGRID) [PMID 28514442, 33961781]; EEF1G (BioGRID) [PMID 35271311]; EEF2K (IntAct/BioGRID) [PMID 23455922]; EFTUD2 (BioGRID) [PMID 28515276]; EIF2S1 (BioGRID) [PMID 35271311]; EIF2S2 (BioGRID) [PMID 35271311]; EIF2S3 (BioGRID) [PMID 35271311]; EIF3A (BioGRID) [PMID 35271311]; EIF3B (BioGRID) [PMID 35271311]; EIF3C (BioGRID) [PMID 35271311]; EIF3D (BioGRID) [PMID 35271311]; EIF3E (BioGRID) [PMID 35271311]; EIF3G (BioGRID) [PMID 35271311]; EIF3H (BioGRID) [PMID 35271311]; EIF3I (BioGRID) [PMID 35271311]; EIF3J (BioGRID) [PMID 35271311]; EIF3K (BioGRID) [PMID 35271311]; EIF3L (BioGRID) [PMID 35271311]; EIF3M (BioGRID) [PMID 35271311]; EIF4A1 (BioGRID) [PMID 35271311].
SRP9 interacts with EIF4A2 (BioGRID) [PMID 35271311]; EIF4A3 (BioGRID) [PMID 35271311]; EIF4B (BioGRID) [PMID 35271311]; EIF4G1 (BioGRID) [PMID 35271311]; EPB41 (IntAct) [PMID 17353931]; EPB41L2 (BioGRID) [PMID 35271311]; ESR1 (IntAct/BioGRID) [PMID 31527615]; EXOSC1 (IntAct/BioGRID) [PMID 26496610]; EXOSC2 (BioGRID) [PMID 35271311]; EXOSC4 (BioGRID) [PMID 35271311]; EXOSC9 (BioGRID) [PMID 35271311]; EZH2 (BioGRID) [PMID 36517590]; FAM98A (BioGRID) [PMID 35271311]; FARP2 (BioGRID) [PMID 35271311]; FAU (BioGRID) [PMID 35271311]; FTSJ3 (BioGRID) [PMID 35271311]; FZR1 (BioGRID) [PMID 33306668]; GATA4 (BioGRID) [PMID 35182466]; GEMIN2 (BioGRID) [PMID 23221635]; GEMIN4 (BioGRID) [PMID 23221635]; GEMIN5 (BioGRID) [PMID 23221635]; GLG1 (BioGRID) [PMID 35271311]; GNL2 (BioGRID) [PMID 35271311]; GNL3 (BioGRID) [PMID 35271311]; GPC1 (BioGRID) [PMID 35271311].
SRP9 interacts with GPC4 (BioGRID) [PMID 35271311]; GPC6 (BioGRID) [PMID 35271311]; GRB2 (IntAct) [PMID 12577067]; GSK3B (IntAct/BioGRID) [PMID 32707033]; GTPBP4 (BioGRID) [PMID 35271311]; GYG1 (BioGRID) [PMID 35271311]; H1-10 (BioGRID) [PMID 35271311]; H4C1 (BioGRID) [PMID 30804502]; H4C11 (BioGRID) [PMID 30804502]; H4C12 (BioGRID) [PMID 30804502]; H4C13 (BioGRID) [PMID 30804502]; H4C14 (BioGRID) [PMID 30804502]; H4C15 (BioGRID) [PMID 30804502]; H4C16 (BioGRID) [PMID 30804502]; H4C2 (BioGRID) [PMID 30804502]; H4C3 (BioGRID) [PMID 30804502]; H4C4 (BioGRID) [PMID 30804502]; H4C5 (BioGRID) [PMID 30804502]; H4C6 (BioGRID) [PMID 30804502]; H4C8 (BioGRID) [PMID 30804502]; H4C9 (BioGRID) [PMID 30804502]; HADHA (BioGRID) [PMID 35271311]; HADHB (BioGRID) [PMID 35271311]; HDLBP (BioGRID) [PMID 36244648]; HEATR3 (BioGRID) [PMID 35271311].
SRP9 interacts with HERC5 (BioGRID) [PMID 35271311]; HEXIM1 (BioGRID) [PMID 29845934]; HIRIP3 (IntAct/BioGRID) [PMID 24981860]; HNRNPA3 (BioGRID) [PMID 35271311]; HNRNPR (BioGRID) [PMID 35271311]; HNRNPU (BioGRID) [PMID 35271311]; HNRNPUL2 (BioGRID) [PMID 35271311]; HP1BP3 (BioGRID) [PMID 35271311]; HSF1 (BioGRID) [PMID 22863883]; HTATSF1 (BioGRID) [PMID 35271311]; HTT (IntAct) [PMID 17500595]; IARS1 (BioGRID) [PMID 35271311]; IFITM1 (BioGRID) [PMID 34709727]; IFITM3 (BioGRID) [PMID 34709727]; IGF2BP1 (BioGRID) [PMID 35271311]; IGF2BP3 (BioGRID) [PMID 35271311]; IL7R (BioGRID) [PMID 23151878]; ILF2 (BioGRID) [PMID 35271311]; INS (BioGRID) [PMID 32457219]; IPO11 (BioGRID) [PMID 22863883]; IRF2 (IntAct/BioGRID) [PMID 30833792]; ITFG1 (BioGRID) [PMID 25437307]; ITGA4 (BioGRID) [PMID 22623428]; IWS1 (BioGRID) [PMID 35271311]; JMJD6 (IntAct/BioGRID) [PMID 24981860].
SRP9 interacts with KNOP1 (BioGRID) [PMID 35271311]; KTN1 (BioGRID) [PMID 35271311]; LARP1 (BioGRID) [PMID 35271311]; LARP4 (BioGRID) [PMID 35271311]; LARP4B (BioGRID) [PMID 35271311]; LARP7 (BioGRID) [PMID 26725010, 29845934, 35271311]; LARS1 (BioGRID) [PMID 22863883]; LAS1L (BioGRID) [PMID 35271311]; LEO1 (BioGRID) [PMID 35271311]; LIN54 (IntAct) [PMID 17531812]; LIN7C (BioGRID) [PMID 35271311]; LLPH (BioGRID) [PMID 35271311]; LRRK2 (IntAct/BioGRID) [PMID 31046837]; LSG1 (BioGRID) [PMID 35271311]; LYAR (IntAct/BioGRID) [PMID 17353931, 35271311]; MAGEB2 (BioGRID) [PMID 35271311]; MAP1LC3A (IntAct) [PMID 20562859]; MAPT (IntAct) [PMID 35063084]; MARCHF3 (BioGRID) [PMID 32614325]; MARS1 (BioGRID) [PMID 35271311]; MAST1 (IntAct/BioGRID) [PMID 32707033]; MCRIP1 (BioGRID) [PMID 35271311]; MEN1 (BioGRID) [PMID 35850772]; MEPCE (BioGRID) [PMID 29845934, 35271311]; METTL18 (BioGRID) [PMID 23349634].
SRP9 interacts with MGMT (BioGRID) [PMID 16226712]; MOB3C (BioGRID) [PMID 37536630]; MPP1 (BioGRID) [PMID 35271311]; MTDH (BioGRID) [PMID 35271311]; MTHFD2 (IntAct/BioGRID) [PMID 28514442, 33961781]; MTHFD2L (IntAct/BioGRID) [PMID 28514442, 33961781]; MTNAP1 (BioGRID) [PMID 35271311]; MYBBP1A (BioGRID) [PMID 35271311]; MYC (IntAct/BioGRID) [PMID 21150319, 35013218, 36424410]; MYCN (BioGRID) [PMID 35013218]; NCL (BioGRID) [PMID 35271311]; NEK4 (IntAct/BioGRID) [PMID 25798074]; NEPRO (BioGRID) [PMID 35271311]; NKRF (BioGRID) [PMID 35271311]; NMD3 (BioGRID) [PMID 35271311]; NOB1 (BioGRID) [PMID 35271311]; NOL7 (BioGRID) [PMID 35271311]; NOL9 (BioGRID) [PMID 35271311]; NOMO3 (BioGRID) [PMID 35271311]; NOP14 (BioGRID) [PMID 35271311]; NR2C2 (BioGRID) [PMID 30463901]; NSUN2 (BioGRID) [PMID 35271311]; NUDCD1 (IntAct) [PMID 29021621]; NUFIP2 (BioGRID) [PMID 35271311]; NUP43 (BioGRID) [PMID 32344865].
SRP9 interacts with NUPR1 (BioGRID) [PMID 32780723]; OPTN (BioGRID) [PMID 33545068]; OSBPL8 (BioGRID) [PMID 35271311]; OTUB1 (IntAct/BioGRID) [PMID 26752685]; P3H1 (BioGRID) [PMID 22863883]; P4HA2 (BioGRID) [PMID 35271311]; PA2G4 (BioGRID) [PMID 35271311]; PABPC1 (BioGRID) [PMID 35271311]; PAF1 (BioGRID) [PMID 35271311]; PAK4 (IntAct) [PMID 29100370]; PALS2 (BioGRID) [PMID 35271311]; PAXIP1 (BioGRID) [PMID 22990118]; PDCD4 (BioGRID) [PMID 35271311]; PELP1 (BioGRID) [PMID 35271311]; PLEKHA4 (BioGRID) [PMID 31091453]; PLIN3 (BioGRID) [PMID 22863883]; PNO1 (BioGRID) [PMID 35271311]; POLR2A (BioGRID) [PMID 35271311]; POLR2C (BioGRID) [PMID 35271311]; POLR2D (BioGRID) [PMID 35271311]; POU5F1 (BioGRID) [PMID 26687479]; PPAN (BioGRID) [PMID 35271311]; PPM1G (BioGRID) [PMID 35271311]; PPP4R2 (BioGRID) [PMID 35271311]; PRC1 (BioGRID) [PMID 31586073].
SRP9 interacts with PRPF8 (BioGRID) [PMID 28515276]; PRRC2A (BioGRID) [PMID 35271311]; PRRC2B (BioGRID) [PMID 35271311]; PRRC2C (BioGRID) [PMID 35271311]; PTGES3 (BioGRID) [PMID 22939629]; PTK2 (IntAct/BioGRID) [PMID 32707033]; PTMA (BioGRID) [PMID 35271311]; PTPN14 (IntAct) [PMID 22810586]; RAC1 (BioGRID) [PMID 31871319]; RAC2 (BioGRID) [PMID 31871319]; RAC3 (BioGRID) [PMID 31871319]; RACK1 (BioGRID) [PMID 35271311]; RAD18 (IntAct/BioGRID) [PMID 28514442, 33961781]; RAF1 (BioGRID) [PMID 36244648]; RBM34 (BioGRID) [PMID 35271311]; RFC1 (BioGRID) [PMID 35271311]; RFC4 (BioGRID) [PMID 35271311]; RHOA (BioGRID) [PMID 31871319]; RHOB (BioGRID) [PMID 31871319]; RHOBTB1 (BioGRID) [PMID 31871319]; RHOBTB2 (BioGRID) [PMID 31871319]; RHOC (BioGRID) [PMID 31871319]; RHOD (BioGRID) [PMID 31871319]; RHOF (BioGRID) [PMID 31871319]; RHOG (BioGRID) [PMID 31871319].
SRP9 interacts with RHOH (BioGRID) [PMID 31871319]; RHOJ (BioGRID) [PMID 31871319]; RHOU (BioGRID) [PMID 31871319]; RHOV (BioGRID) [PMID 31871319]; RIGI (BioGRID) [PMID 32513696]; RIN3 (BioGRID) [PMID 32552912]; RND1 (BioGRID) [PMID 31871319]; RND2 (BioGRID) [PMID 31871319]; RND3 (BioGRID) [PMID 31871319]; RPL10 (BioGRID) [PMID 35271311]; RPL10A (BioGRID) [PMID 35271311]; RPL11 (BioGRID) [PMID 35271311]; RPL13 (BioGRID) [PMID 35271311]; RPL13A (BioGRID) [PMID 35271311]; RPL14 (BioGRID) [PMID 35271311]; RPL15 (BioGRID) [PMID 35271311]; RPL17 (BioGRID) [PMID 35271311]; RPL18 (BioGRID) [PMID 35271311]; RPL19 (BioGRID) [PMID 35271311]; RPL21 (BioGRID) [PMID 35271311]; RPL22 (BioGRID) [PMID 35271311]; RPL23A (BioGRID) [PMID 35271311]; RPL24 (BioGRID) [PMID 35271311]; RPL26L1 (BioGRID) [PMID 35271311]; RPL27 (BioGRID) [PMID 35271311].
SRP9 interacts with RPL27A (BioGRID) [PMID 35271311]; RPL28 (BioGRID) [PMID 35271311]; RPL3 (BioGRID) [PMID 35271311]; RPL31 (BioGRID) [PMID 35271311]; RPL34 (BioGRID) [PMID 35271311]; RPL35 (BioGRID) [PMID 35271311]; RPL36 (BioGRID) [PMID 35271311]; RPL37A (BioGRID) [PMID 35271311]; RPL39 (BioGRID) [PMID 35271311]; RPL4 (BioGRID) [PMID 35271311]; RPL5 (BioGRID) [PMID 35271311]; RPL6 (BioGRID) [PMID 35271311]; RPL7 (BioGRID) [PMID 35271311]; RPL7A (BioGRID) [PMID 35271311]; RPL8 (BioGRID) [PMID 35271311]; RPL9 (BioGRID) [PMID 35271311]; RPL9P7 (BioGRID) [PMID 35271311]; RPL9P8 (BioGRID) [PMID 35271311]; RPLP0 (BioGRID) [PMID 35271311]; RPLP1 (BioGRID) [PMID 35271311]; RPLP2 (BioGRID) [PMID 35271311]; RPRD1A (BioGRID) [PMID 22863883]; RPS10 (BioGRID) [PMID 35271311]; RPS11 (BioGRID) [PMID 35271311]; RPS13 (BioGRID) [PMID 35271311].
SRP9 interacts with RPS15 (BioGRID) [PMID 35271311]; RPS15A (BioGRID) [PMID 35271311]; RPS16 (BioGRID) [PMID 35271311]; RPS18 (BioGRID) [PMID 35271311]; RPS19 (BioGRID) [PMID 35271311]; RPS2 (BioGRID) [PMID 35271311]; RPS20 (BioGRID) [PMID 35271311]; RPS21 (BioGRID) [PMID 35271311]; RPS24 (BioGRID) [PMID 35271311]; RPS25 (BioGRID) [PMID 35271311]; RPS26 (BioGRID) [PMID 35271311]; RPS27L (BioGRID) [PMID 35271311]; RPS28 (BioGRID) [PMID 35271311]; RPS3 (BioGRID) [PMID 35271311]; RPS3A (BioGRID) [PMID 35271311]; RPS4X (BioGRID) [PMID 35271311]; RPS5 (BioGRID) [PMID 35271311]; RPS6 (BioGRID) [PMID 35271311]; RPS7 (BioGRID) [PMID 35271311]; RPS8 (BioGRID) [PMID 35271311]; RPS9 (BioGRID) [PMID 35271311]; RPSA (BioGRID) [PMID 35271311]; RRBP1 (BioGRID) [PMID 35271311]; RRP1B (BioGRID) [PMID 35271311]; RSBN1 (BioGRID) [PMID 35271311].
SRP9 interacts with RSBN1L (BioGRID) [PMID 35271311]; RSL1D1 (BioGRID) [PMID 35271311]; RYBP (IntAct) [PMID 32814053]; S100A10 (BioGRID) [PMID 22939629]; SART3 (BioGRID) [PMID 35271311]; SCLT1 (IntAct/BioGRID) [PMID 26638075]; SDAD1 (BioGRID) [PMID 35271311]; SDC3 (BioGRID) [PMID 35271311]; SEC61A1 (BioGRID) [PMID 35271311]; SEC61G (BioGRID) [PMID 35271311]; SERBP1 (BioGRID) [PMID 35271311]; SF1 (BioGRID) [PMID 22939629]; SF3A2 (BioGRID) [PMID 35271311]; SF3B1 (BioGRID) [PMID 35271311]; SF3B2 (BioGRID) [PMID 35271311]; SF3B3 (BioGRID) [PMID 35271311]; SF3B6 (BioGRID) [PMID 35271311]; SGCD (IntAct/BioGRID) [PMID 30021884]; SKIC2 (BioGRID) [PMID 35271311]; SLC1A5 (BioGRID) [PMID 35271311]; SLC4A1AP (BioGRID) [PMID 35271311]; SMARCB1 (IntAct) [PMID 30108113]; SMN1 (BioGRID) [PMID 23221635]; SMN2 (BioGRID) [PMID 23221635]; SMURF1 (BioGRID) [PMID 34662580].
SRP9 interacts with SND1 (BioGRID) [PMID 35271311]; SNRNP70 (BioGRID) [PMID 29802200]; SNRPA1 (BioGRID) [PMID 35271311]; SNRPD1 (BioGRID) [PMID 35271311]; SNRPD2 (BioGRID) [PMID 35271311]; SNRPF (BioGRID) [PMID 35271311]; SNX27 (BioGRID) [PMID 34315543]; SRP14 (BIND/IntAct/DIP/BioGRID) [PMID 2153922, 11089964, 14985753, 22863883, 22939629, 23221635 and 6 more]; SRP19 (BIND/IntAct/BioGRID) [PMID 14985753, 28514442, 33961781, 35271311]; SRP54 (IntAct/BioGRID) [PMID 23221635, 28514442, 33961781, 35271311]; SRP68 (IntAct/BioGRID) [PMID 23221635, 28514442, 33961781, 35271311]; SRP72 (IntAct/BioGRID) [PMID 28514442, 33961781, 35271311]; SRPK1 (BioGRID) [PMID 35271311]; SRPK3 (IntAct/BioGRID) [PMID 32707033]; SRPRA (BioGRID) [PMID 35271311]; SRPRB (BioGRID) [PMID 35271311]; SRRT (BioGRID) [PMID 35271311]; SSB (BioGRID) [PMID 35271311]; SSR3 (BioGRID) [PMID 35271311]; SSR4 (BioGRID) [PMID 35271311]; STAU1 (BioGRID) [PMID 35271311]; SUPT16H (BioGRID) [PMID 35271311]; SUPT6H (BioGRID) [PMID 35271311]; SZRD1 (BioGRID) [PMID 22863883]; TARBP2 (BioGRID) [PMID 35271311].
SRP9 interacts with TEFM (BioGRID) [PMID 35271311]; TIPARP (BioGRID) [PMID 35439318]; TLK2 (IntAct/BioGRID) [PMID 32707033]; TMEM237 (IntAct/BioGRID) [PMID 26638075]; TMPRSS11B (BioGRID) [PMID 34709727]; TMPRSS4 (BioGRID) [PMID 34709727]; TOMM40 (BioGRID) [PMID 22939629]; TOP2B (BioGRID) [PMID 35271311]; TOP3B (BioGRID) [PMID 34709727]; TOX4 (BioGRID) [PMID 35271311]; TP53 (BioGRID) [PMID 35271311]; TPR (BioGRID) [PMID 35271311]; TRIM26 (BioGRID) [PMID 35271311]; TRIM67 (BioGRID) [PMID 36215168]; TRMT6 (IntAct/BioGRID) [PMID 28514442, 33961781]; TRMT61A (IntAct/BioGRID) [PMID 28514442, 33961781]; TSR1 (BioGRID) [PMID 35271311]; TXN (BioGRID) [PMID 22863883]; UFM1 (BioGRID) [PMID 35271311]; UPF1 (BioGRID) [PMID 35271311]; USP11 (BioGRID) [PMID 36490346]; USP34 (BioGRID) [PMID 35271311]; USP4 (IntAct/BioGRID) [PMID 28514442]; UTP15 (BioGRID) [PMID 35271311]; VCAM1 (IntAct) [PMID 22623428].
SRP9 interacts with VCAN (BioGRID) [PMID 35271311]; VMP1 (IntAct/BioGRID) [PMID 30833792]; WASHC1 (BioGRID) [PMID 35271311]; WASHC3 (BioGRID) [PMID 35271311]; WDR18 (BioGRID) [PMID 35271311]; YTHDC2 (BioGRID) [PMID 35271311]; ZBTB10 (BioGRID) [PMID 35271311]; ZC3H18 (BioGRID) [PMID 29298432]; ZFR (BioGRID) [PMID 35271311]; ZNF622 (BioGRID) [PMID 35271311]; ZRANB1 (BioGRID) [PMID 35944360].
SRP9 is in a complex with SRP14 (IntAct) [PMID 14681455, 34208095]; SRP19 (IntAct) [PMID 14681455, 34208095]; SRP54 (IntAct) [PMID 14681455, 34208095]; SRP68 (IntAct) [PMID 14681455, 34208095]; SRP72 (IntAct) [PMID 14681455, 34208095].